protein modification by small protein conjugation
Caenorhabditis elegans, Gene Ontology annotations

A protein modification process in which one or more groups of a small protein, such as ubiquitin or a ubiquitin-like protein, are covalently attached to a target protein.

Identifier: GO:0032446
Parent terms: is a protein modification by small protein conjugation or removal
Child terms with annotated genes: protein ubiquitination (167); protein sumoylation (8); protein urmylation (4); protein neddylation (5); protein ufmylation (4)
Aspect: biological process
Evidence codes: IBA biological aspect of ancestor; IEA electronic annotation

Genes annotated directly (2):
- atg-7 (Ubiquitin-like modifier-activating enzyme ATG7): involved in, IBA
- ubc-7 (putative ubiquitin-conjugating enzyme E2 7): involved in, IEA

Further genes annotated to more specific terms (187):
aos-1, apc-1, apc-10, apc-11, apc-2, arc-1, ari-1.1, ari-1.2, ari-1.3, ari-1.4, ari-2, bath-15, bath-40, bath-41, bath-42, brap-2, brc-1, brd-1, C06A5.8, C16C8.14, C16C8.16, C16C8.20, C16C8.4, C17H11.6, C28G1.10,
C34F6.7, C36B1.9, C45G7.4, C55A6.1, cand-1, cdc-26, cpna-1, cpna-2, csa-1, cul-1, cul-2, cul-3, cul-4, cul-5, cul-6, cyn-4, dcaf-1, dcaf-13, dcn-1, ddb-1, dre-1, eel-1, eipr-1, emb-1, emb-27,
emb-30, etc-1, F10G7.10, F14D2.11, F52C6.2, F52C6.3, F56D2.2, F56D2.5, fem-1, fsn-1, gei-17, gfi-3, glo-4, grif-1, H05L14.2, hecd-1, hecw-1, herc-1, hrdl-1, kcmf-1, kel-8, lep-2, let-70, madd-2, marc-1,
marc-2, marc-3, marc-4, marc-5, marc-6, mat-1, mat-3, mel-26, mfb-1, mgrn-1, mib-1, miz-1, moc-3, ned-8, nhl-1, oxi-1, pdr-1, peli-1, plr-1, prp-19, prx-10, prx-12, rbpl-1, rbx-1, rbx-2,
rfl-1, rfp-1, rle-1, rnf-1, rnf-113, rnf-121, rnf-5, rpm-1, rps-27A, sel-11, siah-1, skr-10, skr-14, skr-15, skr-16, skr-17, skr-18, skr-19, skr-2, skr-20, skr-3, skr-4, skr-5, skr-7, sli-1,
smo-1, spat-3, spop-1, such-1, swah-1, T01G5.7, T05A12.4, T20F5.6, T20F5.7, toe-4, trim-21, trul-1, tut-1, tut-2, uba-1, uba-2, uba-5, ubc-1, ubc-12, ubc-13, ubc-14, ubc-16, ubc-18, ubc-19, ubc-20,
ubc-21, ubc-22, ubc-24, ubc-25, ubc-26, ubc-3, ubc-6, ubc-8, ubc-9, ubq-1, ubq-2, ubr-1, ubr-5, uev-1, uev-2, uev-3, ufc-1, ufd-2, ufl-1, ufm-1, ula-1, ulp-4, urm-1, vhl-1, wwp-1,
Y105E8A.14, Y38F1A.2, Y49F6B.9, Y54E10A.11, Y71F9AL.10, Y71H2AM.3, Y92H12A.2, zif-1, ZK1248.11, ZK993.2, ZK993.5, znf-598
